# GOBP_CYTOPLASMIC_TRANSLATIONAL_INITIATION

Organism: Homo sapiens
Source: MSigDB 2026.2.Hs, GO biological process

cytoplasmic translational initiation

Members (51):
AKT2, DENR, DHX29, EIF2B1, EIF2B2, EIF2B3, EIF2B4, EIF2B5, EIF2D, EIF2S2, EIF2S3, EIF2S3B, EIF3A, EIF3B, EIF3C, EIF3CL, EIF3D, EIF3E, EIF3F, EIF3G, EIF3H, EIF3I, EIF3J, EIF3K, EIF3L,
EIF3M, EIF4A1, EIF4A2, EIF4G1, EIF5, EPRS1, GAPDH, HHEX, IMPACT, MCTS1, MCTS2, METTL3, MIF4GD, MTIF2, MTOR, NCBP1, NCBP2, NCK1, PKP1, RBM4, RPL13A, RPS3, SH3BGRL, SLBP, SYNCRIP,
YTHDF2

Exact source: GO:0002183
